PMC6284389-EMMM-10-e8816-s002.xlsx-Sheet1-DATASET EV1 Genes Significantly P 0 05 1 5 Fold-Change Up- Or Down-Regulated V Comparator Details In Sheet 2
Homo sapiens, Enrichr library Rummagene signatures

Study: PMC6284389
Set type: gene sets mined from supplementary tables of open-access papers
Resource: https://rummagene.com/

Labelled up (311):
ABCG2, ADGRV1, AKAP9, ALDH1B1, ANLN, ANTXR1, ARHGAP11A, ARID2, ARMC12, ASF1B, ASPHD2, ASPM, ATAD2, ATAD5, AUNIP, AURKA, AURKB, AZGP1, BIRC5, BLM, BRIP1, BUB3, CCDC107, CCDC15, CCNA2,
CCNB1, CCNB2, CCNE2, CD320, CDC20, CDC25A, CDC25C, CDC45, CDC6, CDC7, CDCA2, CDCA3, CDCA4, CDCA8, CDK1, CDK2, CDKN2C, CDKN3, CENPE, CENPF, CENPI, CENPK, CENPL, CENPM, CENPN,
CENPO, CENPP, CENPU, CENPW, CEP128, CEP350, CEP55, CHAF1B, CHEK2, CHRNA2, CHRNA5, CIP2A, CISD3, CKAP2L, CKS1B, CLEC7A, CLSPN, COL5A2, COMTD1, CSE1L, CYP4F11, CYP4F12, CYP4F2, DBF4, DCLRE1B,
DCPH1, DDIAS, DDX39A, DENND1B, DEPDC1, DEPDC1B, DHCR24, DIAPH3, DLGAP5, DNMT1, DSCC1, DSN1, DTL, DTYMK, DUT, DYNC2I2, E2F1, E2F7, E2F8, EBP, ECE2, ECT2, EMP2, ESCO2, EXO1,
EZH2, FANCA, FANCD2, FANCG, FANCI, FBXO5, FEN1, FGF13, FIGNL1, GAL, GAS2L3, GEMIN4, GINS1, GINS2, GINS4, GNMT, GOLGB1, GORASP1, H1-4, H1-5, H2AC21, H2AX, H2BC13, H2BC5, HASPIN,
HAUS1, HELLS, HIRIP3, HJURP, HMGB2, HMMR, IMPA2, INSIG1, IQGAP3, KALRN, KBTBD3, KCNMA1, KCNN2, KIF11, KIF14, KIF15, KIF20A, KIF23, KIF24, KIFC1, KLHL24, KLK1, KLK4, KNL1, KNSTRN,
KNTC1, KPNA2, LCTL, LGALS4, LRR1, MAD2L1, MAN1A1, MAPK15, MAST4, MCM10, MCM3, MCM4, MCM5, MCM6, MCM7, MELK, MEN1, MIPOL1, MIS18A, MKI67, MMACHC, MND1, MNS1, MORN3, MPV17L2,
MRPL17, MYBBP1A, MYBL2, MYCL, MYCLP1, MYLK, MYO1B, NCAPD2, NCAPD3, NCAPG, NCAPH, NDC1, NDC80, NEBL, NEIL3, NEK2, NETO2, NKX3-1, NOL6, NR2C2AP, NRM, NT5DC2, NT5DC3, NTS, NUF2,
NUSAP1, NXT1, OIP5, ORC6, PARPBP, PAXX, PBK, PCLAF, PCNA, PDSS1, PKMYT1, PLA2G2A, PLK1, PLK4, PMS2, PNP, POC1A, POLA1, POLA2, POLD3, POLE3, POLG, POLQ, PPIF, PPIL6,
PRC1, PRIM1, PRR11, PSMC3IP, PSRC1, RAD18, RAD51, RAD51AP1, RAD54L, RBM11, REEP4, RFC3, RFC4, RMI1, RMI2, RNASEH2A, RPA2, RRM1, RRM2, RSPH1, RTKN2, RUMY1, RUMY2, RUMY3, RUMY4,
SACK1D, SAMD12, SGO2, SHCBP1, SI, SKA1, SKA3, SKP2, SLC12A2, SLC12A6, SLC25A10, SLC45A2, SLC5A6, SMC2, SNAPC3, SPC24, SPC25, SPDYE4, SPHK1, SRM, STIL, SUSD2, TACC3, TAGLN2, TCF7L1,
TEPSIN, TICRR, TIMM8A, TK1, TLE1, TMEM109, TMEM38B, TMEM97, TMPO, TMPRSS2, TNFSF4, TOP2A, TP53INP1, TPX2, TRIP13, TROAP, TTBK2, TTLL7, TYMS, UBE2C, UBE2S, UBE2T, UBR7, UBXN2B, UNG,
VAMP4, VGF, VRK1, WDFY3, WDHD1, WDR76, YWHAH, ZBTB34, ZNF367, ZNF880, ZWILCH
